Organism: Homo sapiens
Source: miEAA, miRWalk GO mature

microRNAs (3):
- hsa-miR-24-3p
- hsa-miR-7-5p
- hsa-miR-30a-5p

microRNA set: GO0034227 trna thio modification
